GO term: biotin import across plasma membrane
Species: Mus musculus
Database: Gene Ontology annotations
Description: The directed movement of biotin from outside of a cell, across the plasma membrane and into the cytosol.
Identifier: GO:1905135
Synonyms: biotin import into cell
Parent terms: is a biotin transport; is a vitamin transmembrane transport; is a import across plasma membrane; is a carboxylic acid transmembrane transport
Aspect: biological process
Evidence codes: IEA electronic annotation; ISO sequence orthology; ISS sequence or structural similarity

Genes annotated directly (2):
- Slc27a1 (solute carrier family 27 (fatty acid transporter), member 1): involved in, IEA; ISO
- Slc5a6 (solute carrier family 5 (sodium-dependent vitamin transporter), member 6): involved in, ISS; IEA; ISO
